Organism: Drosophila melanogaster
Source: Gene Ontology annotations
Aspect: molecular function
Evidence codes: IEA electronic annotation; IMP mutant phenotype

Genes annotated directly (2):
- Obp19b (Odorant-binding protein 19b): enables, IMP PMID:31799428
- r (rudimentary): enables, IEA

Further genes annotated to more specific terms (3):
Gnmt Sesn mGluR

GO term: amino acid binding
Binding to an amino acid, organic acids containing one or more amino substituents.
Identifier: GO:0016597
Parent terms: is a binding
Child terms with annotated genes: glycine binding (1); glutamate binding (1); L-glutamine binding (1); L-leucine binding (1)
